Organism: Homo sapiens
Source: Harmonizome dataset Sanger Dependency Map Cancer Cell Line Proteomics
Set type: cell line
Association: gene-cell line associations by differential expression of genes across cell lines
Measurement: protein expression by mass spectrometry

Higher abundance (99):
SURF1 MPV17 RPS6KB1 EVPL TAB1 MRPL2 TAF15 MRPS30 CHMP6 TMEM192 OGFOD3 DYNLL2 CKAP2 LGALS3BP ACOX1 HADH MRPL13 DCPS TNFAIP2 HMGA1 CSF3 EI24 ENPP4 PCNT MYO18A
LIG3 MRPL21 NECAP1 INF2 ZFC3H1 ACSF2 MRPL53 CLTC MCU COASY PLPP6 SCEL HSD17B4 SETX LANCL2 SLC25A10 TACO1 SRA1 MAL2 FER1L4 COL12A1 PRPF3 HSPA13 RALBP1 CAVIN2
BLOC1S6 MRPS18A HDHD3 ANXA11 SDAD1 MRPL1 MCDR3 FDX1 GOLM1 MRPL27 CTSC ZFAND5 NOP9 SLFN5 PDCD6 CHD2 HNRNPUL1 PCBD2 RDH13 OAT FAF2 FGF2 G6PD SREK1 CCDC137
CAPN1 POLRMT PLEKHA7 RCC1 ETV6 MRPL9 SFXN1 MRPL10 ME3 MRPL22 SETD2 MRPL38 NUDT9 PKHD1 TRMT5 TTN MRI1 PTBP1 MRPL47 CEACAM6 ATP5IF1 FUT8 PPA2 BPHL

Lower abundance (100):
- ACYP1 (acylphosphatase 1)
- ADNP (activity dependent neuroprotector homeobox)
- AFAP1 (actin filament associated protein 1)
- AHNAK2 (AHNAK nucleoprotein 2)
- AKAP8 (A-kinase anchoring protein 8)
- AMPD2 (adenosine monophosphate deaminase 2)
- ARK2N (arkadia (RNF111) N-terminal like PKA signaling regulator 2N)
- ARMC6 (armadillo repeat containing 6)
- ARPP19 (cAMP regulated phosphoprotein 19)
- ATP2B3 (ATPase plasma membrane Ca2+ transporting 3)
- ATP6V1G1 (ATPase H+ transporting V1 subunit G1)
- ATP6V1H (ATPase H+ transporting V1 subunit H)
- BCAR3 (BCAR3 adaptor protein, NSP family member)
- BDH2 (3-hydroxybutyrate dehydrogenase 2)
- BLOC1S1 (biogenesis of lysosomal organelles complex 1 subunit 1)
- CCDC73 (coiled-coil domain containing 73)
- CCDC86 (coiled-coil domain containing 86)
- COMMD9 (COMM domain containing 9)
- COPD2
- COQ6 (coenzyme Q6, monooxygenase)
- CRLF2 (cytokine receptor like factor 2)
- CTSV (cathepsin V)
- DCAF8 (DDB1 and CUL4 associated factor 8)
- DPYSL2 (dihydropyrimidinase like 2)
- EIF1AD (eukaryotic translation initiation factor 1A domain containing)
- ERCC6L (ERCC excision repair 6 like DNA helicase)
- FABP5P11 (fatty acid binding protein 5 pseudogene 11)
- FGFRL1 (fibroblast growth factor receptor like 1)
- FTH1 (ferritin heavy chain 1)
- GBE1 (1,4-alpha-glucan branching enzyme 1)
- GNAT2 (G protein subunit alpha transducin 2)
- GNB4 (G protein subunit beta 4)
- GSPT2 (G1 to S phase transition 2)
- GTPBP8 (GTP binding protein 8)
- GYS1 (glycogen synthase 1)
- HSD11B2 (hydroxysteroid 11-beta dehydrogenase 2)
- IMPA1 (inositol monophosphatase 1)
- IQSEC1 (IQ motif and Sec7 domain ArfGEF 1)
- IRF4 (interferon regulatory factor 4)
- JUN (Jun proto-oncogene, AP-1 transcription factor subunit)
- KIF23 (kinesin family member 23)
- KIF3A (kinesin family member 3A)
- KRT20 (keratin 20)
- LOC101928572 (uncharacterized LOC101928572)
- MAN2B1 (mannosidase alpha class 2B member 1)
- MGAT5 (alpha-1,6-mannosylglycoprotein 6-beta-N-acetylglucosaminyltransferase)
- MIOS (meiosis regulator for oocyte development)
- MYO5A (myosin VA)
- NAA30 (N-alpha-acetyltransferase 30, NatC catalytic subunit)
- NFKB2 (nuclear factor kappa B subunit 2)
- NRCAM (neuronal cell adhesion molecule)
- NUSAP1 (nucleolar and spindle associated protein 1)
- PAPOLG (poly(A) polymerase gamma)
- PAPSS2 (3'-phosphoadenosine 5'-phosphosulfate synthase 2)
- PCBP4 (poly(rC) binding protein 4)
- PGPEP1 (pyroglutamyl-peptidase I)
- PHLDA1 (pleckstrin homology like domain family A member 1)
- PNO1 (partner of NOB1 homolog)
- PNPT1 (polyribonucleotide nucleotidyltransferase 1)
- POFUT2 (protein O-fucosyltransferase 2)
- POLE4 (DNA polymerase epsilon 4, accessory subunit)
- POLR1D (RNA polymerase I and III subunit D)
- PPHLN1 (periphilin 1)
- PRSS21 (serine protease 21)
- PYGO2 (pygopus family PHD finger 2)
- RAB31 (RAB31, member RAS oncogene family)
- RAB8B (RAB8B, member RAS oncogene family)
- REPS1 (RALBP1 associated Eps domain containing 1)
- RNF11 (ring finger protein 11)
- RNF114 (ring finger protein 114)
- RNF25 (ring finger protein 25)
- RNMT (RNA guanine-7 methyltransferase)
- RPAP3 (RNA polymerase II associated protein 3)
- RSBN1L (round spermatid basic protein 1 like)
- SH3BGRL (SH3 domain binding glutamate rich protein like)
- SLC9D1 (solute carrier family 9 member D1)
- SPC24 (SPC24 component of NDC80 kinetochore complex)
- STAM (signal transducing adaptor molecule)
- SUMF1 (sulfatase modifying factor 1)
- TBC1D5 (TBC1 domain family member 5)
- TGFBR2 (transforming growth factor beta receptor 2)
- THOC6 (THO complex subunit 6)
- THY1 (Thy-1 cell surface antigen)
- TMED8 (transmembrane p24 trafficking protein family member 8)
- TOMM34 (translocase of outer mitochondrial membrane 34)
- TPCN1 (two pore segment channel 1)
- TRAF1 (TNF receptor associated factor 1)
- TRIM16 (tripartite motif containing 16)
- TTC38 (tetratricopeptide repeat domain 38)
- TXN2 (thioredoxin 2)
- TXNDC9 (thioredoxin domain containing 9)
- UBA5 (ubiquitin like modifier activating enzyme 5)
- UBE2B (ubiquitin conjugating enzyme E2 B)
- USF2 (upstream transcription factor 2, c-fos interacting)
- USP11 (ubiquitin specific peptidase 11)
- VPS53 (VPS53 subunit of GARP complex)
- WDR37 (WD repeat domain 37)
- XYLT1 (xylosyltransferase 1)
- ZNF148 (zinc finger protein 148)
- ZNF830 (zinc finger protein 830)

Gene set: LC-2-ad
cell line derived from Non-Small Cell Lung Carcinoma Metastasis (Cell Model Passports, SIDM00297)
Link: https://cellmodelpassports.sanger.ac.uk/passports/SIDM00297
